microRNA set: SLC35G2
Species: Homo sapiens
Database: miEAA, miRTarBase mature

microRNAs (22):
- hsa-miR-181a-5p
- hsa-miR-181b-5p
- hsa-miR-181c-5p
- hsa-miR-181d-5p
- hsa-miR-30a-5p
- hsa-miR-30b-5p
- hsa-miR-30c-5p
- hsa-miR-30d-5p
- hsa-miR-30e-5p
- hsa-miR-34a-5p
- hsa-miR-34c-5p
- hsa-miR-3617-5p
- hsa-miR-3662
- hsa-miR-376a-3p
- hsa-miR-376b-3p
- hsa-miR-4262
- hsa-miR-449a
- hsa-miR-449b-5p
- hsa-miR-4724-5p
- hsa-miR-5197-5p
- hsa-miR-548au-3p
- hsa-miR-641
